KDM1B (lysine demethylase 1B)
Homo sapiens, TransmiR v3, ChIP-seq

Level 1: binding at a predicted promoter (243):
hsa-mir-101-1, hsa-mir-10392, hsa-mir-10393, hsa-mir-10394, hsa-mir-10395, hsa-mir-10397, hsa-mir-10398, hsa-mir-10400, hsa-mir-10522, hsa-mir-10523, hsa-mir-10525, hsa-mir-11401, hsa-mir-1179, hsa-mir-1184-1, hsa-mir-1184-2, hsa-mir-1184-3, hsa-mir-1205, hsa-mir-1206, hsa-mir-1207, hsa-mir-12118, hsa-mir-12119, hsa-mir-12121, hsa-mir-12122, hsa-mir-12124, hsa-mir-12126,
hsa-mir-12127, hsa-mir-12128, hsa-mir-12130, hsa-mir-12132, hsa-mir-12133, hsa-mir-12136, hsa-mir-1225, hsa-mir-1226, hsa-mir-1228, hsa-mir-1231, hsa-mir-1234, hsa-mir-1243, hsa-mir-1252, hsa-mir-1262, hsa-mir-1271, hsa-mir-1285-2, hsa-mir-1288, hsa-mir-129-2, hsa-mir-1296, hsa-mir-1301, hsa-mir-1302-10, hsa-mir-1302-2, hsa-mir-1302-3, hsa-mir-1302-5, hsa-mir-1305,
hsa-mir-132, hsa-mir-146b, hsa-mir-1470, hsa-mir-153-1, hsa-mir-1538, hsa-mir-15a, hsa-mir-16-1, hsa-mir-181c, hsa-mir-181d, hsa-mir-1843, hsa-mir-190a, hsa-mir-190b, hsa-mir-197, hsa-mir-1976, hsa-mir-203b, hsa-mir-2052, hsa-mir-212, hsa-mir-219a-1, hsa-mir-23a, hsa-mir-23b, hsa-mir-24-1, hsa-mir-24-2, hsa-mir-26a-1, hsa-mir-27a, hsa-mir-27b,
hsa-mir-28, hsa-mir-29b-2, hsa-mir-29c, hsa-mir-3085, hsa-mir-3124, hsa-mir-3134, hsa-mir-3139, hsa-mir-3143, hsa-mir-3151, hsa-mir-3171, hsa-mir-3178, hsa-mir-3180-1, hsa-mir-3180-2, hsa-mir-3180-3, hsa-mir-3180-4, hsa-mir-3180-5, hsa-mir-3184, hsa-mir-3185, hsa-mir-3188, hsa-mir-3190, hsa-mir-3200, hsa-mir-320b-1, hsa-mir-33b, hsa-mir-342, hsa-mir-3605,
hsa-mir-3613, hsa-mir-3649, hsa-mir-3650, hsa-mir-3657, hsa-mir-3661, hsa-mir-3671, hsa-mir-3678, hsa-mir-3688-2, hsa-mir-3908, hsa-mir-3913-1, hsa-mir-3913-2, hsa-mir-3919, hsa-mir-3921, hsa-mir-3928, hsa-mir-4256, hsa-mir-4282, hsa-mir-4323, hsa-mir-4329, hsa-mir-4442, hsa-mir-4485, hsa-mir-4486, hsa-mir-4492, hsa-mir-449a, hsa-mir-449b, hsa-mir-449c,
hsa-mir-4508, hsa-mir-4513, hsa-mir-4514, hsa-mir-4516, hsa-mir-4520-2, hsa-mir-4522, hsa-mir-4530, hsa-mir-4638, hsa-mir-4645, hsa-mir-4660, hsa-mir-4667, hsa-mir-4669, hsa-mir-4671, hsa-mir-4672, hsa-mir-4674, hsa-mir-4678, hsa-mir-4683, hsa-mir-4697, hsa-mir-4710, hsa-mir-4712, hsa-mir-4713, hsa-mir-4716, hsa-mir-4726, hsa-mir-4733, hsa-mir-4734,
hsa-mir-4746, hsa-mir-4747, hsa-mir-4751, hsa-mir-4754, hsa-mir-4757, hsa-mir-4761, hsa-mir-4784, hsa-mir-4793, hsa-mir-4794, hsa-mir-4797, hsa-mir-4802, hsa-mir-4804, hsa-mir-5002, hsa-mir-5004, hsa-mir-5087, hsa-mir-5186, hsa-mir-5188, hsa-mir-5191, hsa-mir-548v, hsa-mir-5580, hsa-mir-5584, hsa-mir-563, hsa-mir-564, hsa-mir-568, hsa-mir-5684,
hsa-mir-5692c-2, hsa-mir-5693, hsa-mir-5696, hsa-mir-5704, hsa-mir-5707, hsa-mir-5787, hsa-mir-582, hsa-mir-606, hsa-mir-607, hsa-mir-6073, hsa-mir-6076, hsa-mir-6077, hsa-mir-6080, hsa-mir-6081, hsa-mir-6083, hsa-mir-6090, hsa-mir-6129, hsa-mir-6131, hsa-mir-6132, hsa-mir-615, hsa-mir-639, hsa-mir-651, hsa-mir-6510, hsa-mir-6511a-2, hsa-mir-6516,
hsa-mir-6529, hsa-mir-661, hsa-mir-670, hsa-mir-671, hsa-mir-6730, hsa-mir-6736, hsa-mir-6770-2, hsa-mir-6772, hsa-mir-6777, hsa-mir-6782, hsa-mir-6784, hsa-mir-6796, hsa-mir-6805, hsa-mir-6842, hsa-mir-6859-2, hsa-mir-6860, hsa-mir-6867, hsa-mir-6880, hsa-mir-6892, hsa-mir-7-2, hsa-mir-711, hsa-mir-7112, hsa-mir-7151, hsa-mir-7155, hsa-mir-760,
hsa-mir-762, hsa-mir-7845, hsa-mir-8063, hsa-mir-8075, hsa-mir-8076, hsa-mir-8082, hsa-mir-8085, hsa-mir-8485, hsa-mir-9-1, hsa-mir-9-2, hsa-mir-9-3, hsa-mir-9718, hsa-mir-9851, hsa-mir-9898, hsa-mir-9899, hsa-mir-9902-2, hsa-mir-9903, hsa-mir-9986

Level 2: binding at a promoter supported by high-throughput data (674):
hsa-mir-1204, hsa-mir-4654, hsa-mir-1236, hsa-mir-20a, hsa-mir-4326, hsa-mir-128-1, hsa-mir-6746, hsa-mir-4749, hsa-mir-200b, hsa-mir-6869, hsa-mir-2116, hsa-mir-7108, hsa-mir-3140, hsa-mir-941-2, hsa-mir-4724, hsa-mir-6839, hsa-mir-3615, hsa-mir-744, hsa-mir-4687, hsa-mir-101-2, hsa-mir-4453, hsa-mir-4729, hsa-mir-3619, hsa-mir-581, hsa-mir-550a-1,
hsa-mir-4668, hsa-mir-6859-3, hsa-mir-4499, hsa-mir-3936, hsa-mir-6886, hsa-mir-3162, hsa-mir-423, hsa-mir-4498, hsa-mir-5094, hsa-mir-4744, hsa-mir-4308, hsa-mir-5009, hsa-mir-1306, hsa-mir-6803, hsa-mir-10a, hsa-mir-1281, hsa-mir-3137, hsa-mir-6843, hsa-mir-3128, hsa-mir-609, hsa-mir-3662, hsa-mir-1244-1, hsa-mir-612, hsa-mir-5690, hsa-mir-4659a,
hsa-mir-3155a, hsa-mir-6755, hsa-mir-5091, hsa-mir-4775, hsa-mir-4504, hsa-mir-621, hsa-mir-5000, hsa-mir-2117, hsa-mir-6075, hsa-mir-4765, hsa-mir-4640, hsa-mir-676, hsa-mir-1253, hsa-mir-365b, hsa-mir-6862-1, hsa-mir-6893, hsa-mir-3939, hsa-mir-3122, hsa-mir-7111, hsa-mir-548f-2, hsa-mir-6874, hsa-mir-626, hsa-mir-6727, hsa-mir-1178, hsa-mir-6511b-2,
hsa-mir-4748, hsa-mir-4422, hsa-mir-7106, hsa-mir-4474, hsa-mir-5587, hsa-mir-6807, hsa-mir-576, hsa-mir-4688, hsa-mir-6084, hsa-mir-4655, hsa-mir-3679, hsa-mir-548bb, hsa-mir-98, hsa-mir-601, hsa-mir-1343, hsa-mir-22, hsa-mir-4730, hsa-mir-4777, hsa-mir-4779, hsa-mir-636, hsa-mir-548f-3, hsa-mir-3651, hsa-mir-625, hsa-mir-6859-1, hsa-mir-6504,
hsa-mir-6797, hsa-mir-659, hsa-mir-4766, hsa-mir-3189, hsa-mir-567, hsa-mir-4755, hsa-mir-630, hsa-mir-4295, hsa-mir-5187, hsa-mir-1910, hsa-mir-4676, hsa-mir-7705, hsa-mir-5088, hsa-mir-3940, hsa-mir-3611, hsa-mir-6851, hsa-mir-4663, hsa-mir-140, hsa-mir-548e, hsa-mir-6770-1, hsa-mir-4506, hsa-mir-7856, hsa-mir-3165, hsa-mir-6888, hsa-mir-6861,
hsa-mir-6883, hsa-mir-149, hsa-mir-664a, hsa-mir-3610, hsa-mir-4517, hsa-mir-7706, hsa-mir-5001, hsa-mir-3960, hsa-mir-6511a-1, hsa-mir-4709, hsa-mir-320a, hsa-mir-3192, hsa-let-7f-1, hsa-mir-3163, hsa-mir-6767, hsa-mir-6731, hsa-mir-7855, hsa-mir-3176, hsa-mir-148b, hsa-mir-30c-2, hsa-mir-3917, hsa-mir-589, hsa-mir-6508, hsa-mir-6515, hsa-mir-8064,
hsa-mir-6862-2, hsa-mir-6882, hsa-mir-5008, hsa-mir-6511b-1, hsa-mir-8055, hsa-mir-941-3, hsa-mir-106b, hsa-mir-583, hsa-mir-324, hsa-mir-641, hsa-mir-7114, hsa-mir-4677, hsa-let-7d, hsa-mir-4489, hsa-mir-6509, hsa-mir-1183, hsa-mir-4512, hsa-mir-4781, hsa-mir-345, hsa-mir-1278, hsa-mir-6889, hsa-mir-1304, hsa-mir-6505, hsa-mir-4680, hsa-mir-3199-2,
hsa-mir-19a, hsa-mir-761, hsa-mir-3656, hsa-mir-4999, hsa-mir-623, hsa-mir-1277, hsa-mir-4436b-1, hsa-mir-548ar, hsa-mir-4723, hsa-mir-619, hsa-mir-7107, hsa-mir-940, hsa-mir-30e, hsa-mir-2467, hsa-mir-3158-1, hsa-mir-1254-1, hsa-mir-3116-1, hsa-mir-4771-2, hsa-mir-4435-2, hsa-mir-7150, hsa-mir-593, hsa-mir-6758, hsa-mir-3173, hsa-mir-624, hsa-mir-3935,
hsa-mir-5706, hsa-mir-4423, hsa-mir-4691, hsa-mir-4438, hsa-let-7a-3, hsa-mir-6814, hsa-mir-4742, hsa-mir-6513, hsa-mir-4642, hsa-mir-6786, hsa-mir-6070, hsa-mir-648, hsa-mir-3193, hsa-mir-548h-3, hsa-mir-6793, hsa-mir-2110, hsa-mir-2277, hsa-mir-4706, hsa-mir-6721, hsa-mir-3130-2, hsa-mir-6854, hsa-mir-575, hsa-mir-4511, hsa-mir-6856, hsa-mir-6748,
hsa-mir-4665, hsa-mir-4690, hsa-mir-3926-1, hsa-mir-590, hsa-mir-6802, hsa-mir-181a-2, hsa-mir-6753, hsa-mir-6791, hsa-mir-6864, hsa-mir-1913, hsa-mir-574, hsa-mir-3170, hsa-mir-3121, hsa-mir-1291, hsa-mir-4800, hsa-mir-6789, hsa-mir-4260, hsa-mir-5090, hsa-mir-130b, hsa-mir-4639, hsa-mir-6749, hsa-mir-6792, hsa-mir-4312, hsa-mir-200a, hsa-mir-627,
hsa-mir-4315-1, hsa-mir-548o-2, hsa-mir-6881, hsa-mir-548s, hsa-mir-941-4, hsa-mir-6837, hsa-mir-3153, hsa-mir-6885, hsa-mir-579, hsa-mir-548p, hsa-mir-96, hsa-mir-6501, hsa-mir-635, hsa-mir-6875, hsa-mir-643, hsa-mir-5010, hsa-mir-6831, hsa-mir-585, hsa-mir-6785, hsa-mir-218-2, hsa-mir-30d, hsa-mir-943, hsa-mir-4633, hsa-mir-1238, hsa-mir-4467,
hsa-mir-429, hsa-mir-3157, hsa-mir-4306, hsa-mir-4258, hsa-mir-6790, hsa-mir-5089, hsa-mir-1227, hsa-mir-4449, hsa-mir-4458, hsa-mir-8066, hsa-mir-6832, hsa-mir-103a-1, hsa-mir-185, hsa-mir-25, hsa-mir-7161, hsa-mir-3909, hsa-mir-1303, hsa-mir-6741, hsa-mir-1229, hsa-mir-658, hsa-mir-6812, hsa-mir-6735, hsa-mir-3136, hsa-mir-644a, hsa-mir-4743,
hsa-mir-3164, hsa-mir-103a-2, hsa-mir-4763, hsa-mir-6770-3, hsa-mir-6873, hsa-mir-4296, hsa-mir-3664, hsa-mir-5582, hsa-mir-191, hsa-let-7g, hsa-mir-939, hsa-mir-5687, hsa-mir-99b, hsa-mir-181b-2, hsa-let-7i, hsa-mir-4658, hsa-mir-4315-2, hsa-mir-578, hsa-mir-6733, hsa-mir-628, hsa-mir-877, hsa-mir-4721, hsa-mir-548aw, hsa-mir-3658, hsa-mir-766,
hsa-mir-6125, hsa-mir-4727, hsa-mir-2278, hsa-mir-548n, hsa-mir-17, hsa-mir-92b, hsa-mir-586, hsa-mir-1537, hsa-mir-6747, hsa-mir-1908, hsa-mir-5697, hsa-mir-4307, hsa-mir-26a-2, hsa-mir-5581, hsa-mir-4635, hsa-mir-4681, hsa-mir-1273d, hsa-mir-320b-2, hsa-mir-6762, hsa-mir-4653, hsa-mir-629, hsa-mir-611, hsa-mir-6778, hsa-mir-6804, hsa-mir-3127,
hsa-mir-3973, hsa-mir-6775, hsa-mir-4796, hsa-mir-548al, hsa-mir-8077, hsa-mir-5585, hsa-mir-375, hsa-mir-6853, hsa-mir-548a-3, hsa-mir-7110, hsa-mir-6506, hsa-mir-6806, hsa-mir-638, hsa-mir-4695, hsa-mir-138-1, hsa-mir-3692, hsa-mir-4786, hsa-mir-6729, hsa-mir-7854, hsa-mir-3942, hsa-mir-620, hsa-mir-6879, hsa-mir-1287, hsa-mir-7976, hsa-mir-182,
hsa-mir-7704, hsa-mir-15b, hsa-mir-5096, hsa-mir-6848, hsa-mir-4646, hsa-mir-6799, hsa-mir-765, hsa-mir-571, hsa-mir-4519, hsa-mir-6728, hsa-mir-6870, hsa-mir-339, hsa-mir-4762, hsa-mir-569, hsa-mir-3653, hsa-mir-5194, hsa-mir-6847, hsa-mir-3125, hsa-mir-4644, hsa-mir-6884, hsa-mir-425, hsa-mir-3916, hsa-mir-499a, hsa-mir-26b, hsa-mir-6849,
hsa-mir-3654, hsa-mir-632, hsa-mir-4774, hsa-mir-5695, hsa-mir-921, hsa-mir-4648, hsa-mir-4750, hsa-mir-591, hsa-mir-378d-2, hsa-mir-6783, hsa-mir-6759, hsa-mir-32, hsa-mir-6774, hsa-mir-7113, hsa-mir-3177, hsa-mir-3680-2, hsa-mir-3179-1, hsa-mir-2355, hsa-mir-922, hsa-mir-4725, hsa-mir-1539, hsa-mir-664b, hsa-mir-6752, hsa-mir-6852, hsa-mir-3972,
hsa-mir-6865, hsa-mir-4434, hsa-mir-4764, hsa-mir-558, hsa-mir-4457, hsa-mir-4281, hsa-mir-3609, hsa-mir-6829, hsa-mir-1294, hsa-mir-550a-2, hsa-mir-616, hsa-mir-320e, hsa-mir-769, hsa-mir-1285-1, hsa-mir-6787, hsa-mir-7109, hsa-mir-559, hsa-mir-130a, hsa-mir-6855, hsa-mir-555, hsa-mir-6776, hsa-mir-6834, hsa-mir-1292, hsa-mir-6868, hsa-mir-1180,
hsa-mir-4745, hsa-mir-6079, hsa-mir-3133, hsa-mir-3652, hsa-mir-548l, hsa-mir-205, hsa-mir-6751, hsa-mir-548b, hsa-mir-6739, hsa-mir-6780a, hsa-mir-3607, hsa-mir-4673, hsa-mir-6857, hsa-mir-4263, hsa-mir-1249, hsa-mir-6773, hsa-mir-5003, hsa-mir-6844, hsa-mir-4441, hsa-mir-4523, hsa-mir-6800, hsa-mir-3666, hsa-mir-3179-4, hsa-mir-7974, hsa-mir-4479,
hsa-mir-6835, hsa-mir-6838, hsa-mir-141, hsa-mir-600, hsa-mir-4666a, hsa-mir-7851, hsa-mir-3620, hsa-mir-3120, hsa-mir-30b, hsa-mir-3680-1, hsa-mir-1469, hsa-mir-4728, hsa-mir-4440, hsa-mir-3618, hsa-mir-2861, hsa-mir-4473, hsa-mir-107, hsa-mir-6840, hsa-mir-6825, hsa-mir-4684, hsa-mir-19b-1, hsa-mir-1290, hsa-mir-5692b, hsa-mir-301a, hsa-mir-4741,
hsa-mir-7-1, hsa-mir-937, hsa-mir-3150a, hsa-mir-647, hsa-let-7a-1, hsa-mir-4651, hsa-mir-3202-1, hsa-mir-3614, hsa-mir-548j, hsa-mir-6846, hsa-mir-6845, hsa-mir-544b, hsa-mir-5588, hsa-mir-4297, hsa-mir-6890, hsa-mir-595, hsa-mir-200c, hsa-mir-597, hsa-mir-218-1, hsa-mir-6816, hsa-mir-6836, hsa-mir-6750, hsa-mir-6872, hsa-mir-4459, hsa-mir-6766,
hsa-mir-6780b, hsa-mir-4720, hsa-mir-6798, hsa-mir-548u, hsa-mir-4707, hsa-mir-93, hsa-mir-6819, hsa-mir-562, hsa-mir-6828, hsa-mir-548d-1, hsa-mir-30c-1, hsa-mir-6781, hsa-mir-6822, hsa-mir-566, hsa-mir-588, hsa-mir-4515, hsa-let-7f-2, hsa-mir-6133, hsa-mir-5682, hsa-mir-3659, hsa-mir-5688, hsa-mir-553, hsa-mir-31, hsa-mir-1276, hsa-mir-186,
hsa-let-7b, hsa-mir-6891, hsa-mir-4482, hsa-let-7e, hsa-mir-6768, hsa-mir-554, hsa-mir-6742, hsa-mir-6737, hsa-mir-1266, hsa-mir-8072, hsa-mir-30a, hsa-mir-640, hsa-mir-6866, hsa-mir-4685, hsa-mir-1255a, hsa-mir-153-2, hsa-mir-6858, hsa-mir-148a, hsa-mir-548ac, hsa-mir-3944, hsa-mir-7843, hsa-mir-92a-1, hsa-mir-5189, hsa-mir-33a, hsa-mir-1307,
hsa-mir-21, hsa-mir-340, hsa-mir-6850, hsa-mir-934, hsa-mir-4525, hsa-mir-3138, hsa-mir-4448, hsa-mir-1181, hsa-mir-3146, hsa-mir-942, hsa-mir-4782, hsa-mir-6801, hsa-mir-4664, hsa-mir-548at, hsa-mir-6734, hsa-mir-580, hsa-mir-6820, hsa-mir-6124, hsa-mir-1825, hsa-mir-556, hsa-mir-6878, hsa-mir-3691, hsa-mir-6810, hsa-mir-484, hsa-mir-2909,
hsa-mir-4452, hsa-mir-4503, hsa-mir-4738, hsa-mir-944, hsa-mir-6719, hsa-mir-6833, hsa-mir-4657, hsa-mir-6877, hsa-mir-125a, hsa-mir-6823, hsa-mir-6871, hsa-mir-3912, hsa-mir-6761, hsa-mir-301b, hsa-mir-6514, hsa-mir-4444-1, hsa-mir-6827, hsa-mir-941-5, hsa-mir-1289-1, hsa-mir-6764, hsa-mir-1268b, hsa-mir-6732, hsa-mir-1237, hsa-mir-203a, hsa-mir-6754,
hsa-mir-5192, hsa-mir-4641, hsa-mir-6824, hsa-mir-1293, hsa-mir-3677, hsa-mir-6726, hsa-mir-7703, hsa-mir-4427, hsa-mir-3922, hsa-mir-6769a, hsa-mir-1909, hsa-mir-2276, hsa-mir-183, hsa-mir-548y, hsa-mir-210, hsa-mir-151a, hsa-mir-18a, hsa-mir-8086, hsa-mir-6821, hsa-mir-6512, hsa-mir-1248, hsa-mir-16-2, hsa-mir-613, hsa-mir-941-1, hsa-mir-454,
hsa-mir-3655, hsa-mir-4753, hsa-mir-614, hsa-mir-193a, hsa-mir-4470, hsa-mir-5047, hsa-mir-4534, hsa-mir-4435-1, hsa-mir-3132, hsa-mir-3181, hsa-mir-4292, hsa-mir-548k, hsa-mir-6743, hsa-mir-637, hsa-mir-1322, hsa-mir-1255b-2, hsa-mir-1914, hsa-mir-6830, hsa-mir-933, hsa-mir-3198-2, hsa-mir-3941, hsa-mir-95, hsa-mir-491, hsa-mir-3064
